# SMAD2

Organism: Homo sapiens
Source: Enrichr library Enrichr Submissions TF-Gene Coocurrence
Set type: genes that most often occur with a transcription factor in gene lists submitted by users
Resource: http://amp.pharm.mssm.edu/Enrichr

Genes (299):
PTK2, ARID2, ZNF148, HOOK2, EP300, HHAT, CLOCK, EGFR, IGF1, MCL1, SMARCA4, KRAS, MYC, LRIG1, MAP2K1, DDX3X, PABPC1, SOX4, PRG2, CD47, FOXP1, ATF3, NF1, HDAC1, BRCA1,
CAND1, SIN3A, ZFP36L1, DYRK1A, QKI, JAK1, EFNA2, IGF1R, MBNL1, VIM, CDK4, TGFBR2, ERBIN, RHOA, SOX9, FN1, PRKCSH, HIF1A, DNPEP, MITF, TXNIP, ETS1, CCND1, UTRN, RAD23B,
PPP1CB, PTP4A1, AKT1, AHNAK, ABL1, RB1, DDR2, ESR1, RBPJ, ASAP1, RUNX1, PAK2, FOS, AFF4, NPM1, CUL1, MYH9, GNAS, PICALM, JAG1, HSP90AB1, PIK3R1, ID2, IVNS1ABP, IRS2,
ITGA6, FLNB, ATF2, CAV1, NCOA1, TP53, HSPA5, CCND2, SP3, DLG1, MDM2, CDC42, FYN, RTN4, FGFR2, NFKBIA, PPARG, CTDSP2, CSNK1A1, UBE2D3, GADD45A, CCN2, XPO1, BHLHE40, RBBP4,
PRNP, YWHAE, CLTC, IQGAP1, YWHAQ, DPYSL2, LEF1, KMT2C, NCOR2, ROCK1, HSPA8, YBX1, ITGB1, CHD9, CELSR1, TPM1, RREB1, CSNK2A1, BACH1, FLNA, PITRM1, YY1, GSK3B, APC, PKN1,
TCF7L2, ANXA1, POLR1B, SUZ12, LCOR, SYNCRIP, NAP1L1, KLF4, DHX15, TCF3, CAPRIN1, PPM1A, CDKN1B, TMPO, ASPH, NCOA2, YWHAZ, MAPK14, MYB, SMARCC1, CANX, SRSF1, NFE2L2, CDK6, ARID1B,
FGFR1, BCL2, EPRS1, MAPK3, GPI, RORA, SIRT1, CREB1, CALM1, PRKAR1A, RICTOR, NFKB1, CTBP2, ATP2A2, AKT3, ARID1A, NRIP1, SLC38A2, HNRNPA2B1, RAF1, CTNNB1, SERBP1, NOTCH1, HSP90AA1, NFIB,
SMAD4, CD44, BPTF, TEAD1, PARP1, TBL1XR1, CEBPB, MAPK1, HDAC2, NEDD4L, CBL, FOXO1, EGR1, PXDN, SMAD1, SMAD3, PTPN11, CUL3, MAP3K1, ATM, BMPR2, CBFB, MAPK9, TAB2, TGFBR1,
KHDRBS1, E2F3, IL6ST, PRKCB, PTEN, ZEB2, CDH2, UBE3A, ETV6, ROCK2, SMARCA2, UBC, RELA, NOTCH2, SMAD7, PIGU, TNPO1, MAP2K4, DUSP1, STAG2, STAT3, PDPK1, NCOR1, MEF2A, HOOK1,
VEGFA, STAT1, BCL6, HES1, ZEB1, CTCF, TFRC, CHEK2, HMGB1, PRKCA, AURKB, HIPK2, CUX1, HIPK3, PBRM1, MAPK8, FOXN3, APP, NRAS, EZH2, PIK3CA, NFIA, MARCKS, KLF6, ACTB,
MET, MXI1, SP1, UBE2I, DICER1, NR3C1, TCF12, SMAD5, HSPB1, FOXO3, MAX, JAK2, ZFHX3, RBM39, RAC1, TRAF3, SOS1, DLC1, CDK1, POLR1G, RXRA, GRB2, NR4A2, KPNB1, HNRNPU,
ATXN1, RAP1B, HSPA4, TCF4, PBX1, NCOA3, CREBBP, CHD6, NIPBL, IRF1, TOP1, SQSTM1, MEF2C, LPP, JUN, SRC, JARID2, TGFB1, CHD2, CDKN1A, ANXA2, THBS1, FBXW7, AR
